Organism: Homo sapiens
Source: Harmonizome dataset CTD Gene-Chemical Interactions
Set type: chemical
Association: gene-chemical associations by manual literature curation
Measurement: association by literature curation

Genes (46):
- GPBAR1 (G protein-coupled bile acid receptor 1)
- PARP1 (poly(ADP-ribose) polymerase 1)
- UGT1A3 (UDP glucuronosyltransferase family 1 member A3)
- NR1I2 (nuclear receptor subfamily 1 group I member 2)
- SLC51A (solute carrier family 51 member A)
- NCOR1 (nuclear receptor corepressor 1)
- ABCC1 (ATP binding cassette subfamily C member 1 (ABCC1 blood group))
- ICAM1 (intercellular adhesion molecule 1)
- GCLC (glutamate-cysteine ligase catalytic subunit)
- MAPK3 (mitogen-activated protein kinase 3)
- CASP3 (caspase 3)
- TXN (thioredoxin)
- MAP1LC3B (microtubule associated protein 1 light chain 3 beta)
- NFE2L2 (NFE2 like bZIP transcription factor 2)
- GCLM (glutamate-cysteine ligase modifier subunit)
- CYP3A4 (cytochrome P450 family 3 subfamily A member 4)
- SLC27A5 (solute carrier family 27 member 5)
- EGR1 (early growth response 1)
- SLCO1B3 (solute carrier organic anion transporter family member 1B3)
- IFNG (interferon gamma)
- HGF (hepatocyte growth factor)
- GSTA4 (glutathione S-transferase alpha 4)
- VCAM1 (vascular cell adhesion molecule 1)
- AKR1C2 (aldo-keto reductase family 1 member C2)
- ABCC2 (ATP binding cassette subfamily C member 2)
- SQSTM1 (sequestosome 1)
- HSD11B1 (hydroxysteroid 11-beta dehydrogenase 1)
- CXCL2 (C-X-C motif chemokine ligand 2)
- GSTM2 (glutathione S-transferase mu 2)
- FOS (Fos proto-oncogene, AP-1 transcription factor subunit)
- CYP7A1 (cytochrome P450 family 7 subfamily A member 1)
- SLC51B (SLC51 subunit beta)
- FGF19 (fibroblast growth factor 19)
- SULT2A1 (sulfotransferase family 2A member 1)
- JUN (Jun proto-oncogene, AP-1 transcription factor subunit)
- CCL5 (C-C motif chemokine ligand 5)
- NCOA1 (nuclear receptor coactivator 1)
- CASP9 (caspase 9)
- NR1H4 (nuclear receptor subfamily 1 group H member 4)
- HMGCR (3-hydroxy-3-methylglutaryl-CoA reductase)
- GSTM1 (glutathione S-transferase mu 1)
- CDKN1B (cyclin dependent kinase inhibitor 1B)
- LRP2 (LDL receptor related protein 2)
- MAPK1 (mitogen-activated protein kinase 1)
- HHEX (hematopoietically expressed homeobox)
- APOA1 (apolipoprotein A1)

Gene list: Chenodeoxycholic Acid
A dihydroxy-5beta-cholanic acid that is (5beta)-cholan-24-oic acid substituted by hydroxy groups at positions 3 and 7 respectively. (Chemical Entities of Biological Interest Ontology, CHEBI_16755)
Link: http://ctdbase.org/detail.go?type=chem&acc=D002635
